Organism: Homo sapiens
Source: Enrichr
Each entry lists genes associated with a disease.

## Carcinoid tumor of lung
Genes: LMNA, CDKN1B, GRP, KRAS, PYGM, EGFR, MEN1, TP53

## Carcinoma in situ of esophagus
Genes: WWOX, DCC, LZTS1, EGFR, RNF6, TGFBR2

## Carcinoma in situ of fallopian tube
Genes: CDKN2A, IMP3, STMN1, PSD4, BRCA1, BRCA2, BMAL1, TP53

## Carcinoma in situ of prostate
Genes: RXRA, PDZD2, LRP1, GSTP1, IGF1, ESR1, ESR2, PIN1

## Carcinoma of Endocrine Gland
Genes: AR, PELP1, NOTCH1, IGF2, ESR1, TP53

## Carcinoma of unknown primary
Genes: LATS2, CDKN2A, EPHB1, MET, SLC6A2, ELK3

## Carcinoma, Giant Cell
Genes: GJA1, ROS1, TTF1, TGFBR2, ALK

## Carcinomatous ascites
Genes: FLT1, LINC01194, NBR1, MUC16, VEGFA

## Cardiac Carcinoma
Genes: NQO1, ABCB1, CCND1, CYP1A2, TBC1D9, MTR, ABO

## Cardiac dilatation
Genes: OGN, ADAM15, TPM1, ADAM10, THBS2, TP53

## Cardiac rhabdomyoma
Genes: PTCH2, SUFU, PTCH1, TSC2, TSC1

## Cardioencephalomyopathy, Fatal Infantile, due to Cytochrome C Oxidase Deficiency
Genes: COA5, SCO2, SCO1, COX15, COA6

## Cardiomyopathy, Alcoholic
Genes: ACE, RXRA, SLC25A4, ALDH2, PPARG, NOS1, CYP2E1, AGT

## Cardiomyopathy, Familial Hypertrophic, 1 (disorder)
Genes: MYLK2, MYBPC3, MAML3, SATB1, CAV3, GDNF, MYH6, MYH7

## Cardiovascular Pathology
Genes: ACE, EFEMP2, NOS3, TCP1, NOS1, NOS2, REN, NR3C2

## Cardiovirus Infections
Genes: IFIH1, RBBP6, DHX58, PDE12, EIF4G1, PRKRA, TNF, ZNF415

## Carnitine palmitoyl transferase 2 deficiency
Genes: MB, CHPT1, CPT2, SLC25A20, ETFDH, DHDDS, CS

## Caroli Disease
Genes: PKD1, PKHD1, ANGPT2, WDR19, PLAT, PLG, GLIS2

## Carotid Body Paraganglioma
Genes: SDS, SARDH, SDHAF2, SDHD, SDHB, SDHC

## Cataract and cardiomyopathy
Genes: SLC25A4, AGK, TIMM22, TAFAZZIN, CS, SOD2

## Cataract, Central Saccular, With Sutural Opacities
Genes: MIP, BFSP2, CRYGS, CRYBA1, CRYBB2, GJA8

## Cataract, congenital, cerulean type 1
Genes: CRYGD, MAF, MIP, CRYBB2, CTRCT37

## Cataract, total congenital with posterior sutural opacities in Heterozygotes
Genes: FLVCR2, F9, LINC01194, AK3, NHS, QPCT

## Catatonic Rigidity
Genes: GCH1, CYP2D6, NPY, NTS, PDE8B

## Caudal Regression Syndrome
Genes: TBX1, VANGL1, SHH, FUZ, HPSE2, MNX1, PCSK5

## Cecal Neoplasms
Genes: CCND1, CTNNB1, KRAS, KRT20, TP53

## Cellular Ependymoma
Genes: RAB3A, RTBDN, GDNF, BCL7C, ZNF668, EPHB2

## Central Apnea
Genes: REM1, BDNF, TRPV1, SLC5A3, PHOX2B

## Central Nervous System Sensitization
Genes: GRIN2B, GRP, BDNF, NRG1, MAPK1, TRPV1, EPHB2

## Central Neurocytoma
Genes: MYCN, SYP, BCL2, SAG, OLIG2, TP53

## Central areolar choroidal sclerosis
Genes: GUCY2D, TST, RPE, TIMP3, PLXNA2, PRPH2, PRPH, GUCA1A

## Central blindness
Genes: AMD1, CHM, IL18, AMD1P2, VEGFA

## Central hypoventilation
Genes: MECP2, RET, EDN3, GDNF, BDNF, DCTN1, ASCL1, PHOX2B

## Central nervous system depression (disorder)
Genes: ABCB1, CYP2D6, OPRM1, COMT, UGT2B7

## Central nervous system leukaemia
Genes: KMT2A, MAP2K1, MME, NCAM1, LGMN, ATN1, RAC2, ICAM1

## Central opacification of the cornea
Genes: FOXC1, FOXE3, CYP1B1, PAX6, PITX2

## Centrocytic lymphoma
Genes: IL6, CCND1, MME, BCL2, IL6R

## Cerebellar Ataxia, Early Onset
Genes: MGME1, SETX, SEL1L, FXN, APTX, DLGAP4, SIL1

## Cerebellar Ataxia, Late Onset
Genes: FMR1, CACNA1A, FLNC, PPP2R2B, SIL1

## Cerebellar signs
Genes: CLN3, GAN, OFD1, RAB27A, ZNF335, HYCC1


Collection: DisGeNET
